# TFAP2A (transcription factor AP-2 alpha)

Organism: Homo sapiens
Source: ChEA3, GTEx co-expression library
Content: the 300 genes whose expression follows the factor's most closely across GTEx samples

Co-expressed genes (300):
DSC3 TFAP2C PERP TP63 PKP1 ZNF750 JUP TUFT1 TINCR KLC3 FOXN1 NECTIN4 TRIM29 SACK1B IRF6 BNIPL COL17A1 PARD6G SACK1C POU2F3 SERPINB5 CAPNS2 GJB3 KRT80 LINC00640
DSP SDR42E1 BICD2 CARD14 GATA3 PPP1R13L DEGS1 ADGRF4 ANKRD35 RDH12 SPPL3 EFNA3 NIPAL4 DSG1 DMKN CTNNBIP1 LGALS7 IL20RB KLK7 SLC39A2 KCNK7 TLCD3A TMEM45A ADGRF2P KRT1
KRT10 EXPH5 SBSN ALDH3B2 POF1B HS3ST6 SDR9C7 CERS3 PLA2G4F ABCA12 EPHX3 RAPGEFL1 BPIFC DSC1 ETV3 GPR87 PKP3 THEM5 ACER1 KRT14 GJB5 PLA2G4E AADACL2 PGLYRP3 CLEC2A
TMPRSS13 SACK1G LY6G6C EDDM13 LIPM KRTDAP CWH43 KLK5 WFDC5 EPHB3 TGM5 HR VANGL2 GJB4 IL20RA VAV3 NKPD1 TMEM254 RNF227 CENPP CDHR1 KLF5 SDC1 SERPINA12 CASP14
GRHL2 SERPINB7 RARG LIPK TNFRSF19 LGALSL RAB38 IFFO2 CYP4F22 RNF39 ALOXE3 TET3 CLDN1 DLX3 EFNA4 PLEKHN1 PGLYRP4 CD1A GAN WNT7B ALOX12B IL36R ATP6V1C2 ACVR2A LINC01805
CD207 DEGS2 KLF4 HOXC13-AS WNT3 GLTP EVPL GRHL1 DAPL1 RDH13 CAMSAP3 LYPD5 LAD1 DLX5 LYPD3 AHNAK2 UNC93A COL7A1 IPPK ARHGEF19 KLK11 ELOVL4 CASZ1 HOPX RHOV
CDC42BPG ARHGEF5 SPTSSB KRT77 IRX4 IL36RN SLC10A6 ACAD9 NIPAL1 TMEM79 BLMH RORA IGFL3 IGFL2 LINC02247 WNT4 MLANA REEP4 RASSF10 CCDC120 NECTIN1 PSAPL1 LYPD6B MIR205HG MLIP-IT1
FAM110A TNS4 KLRF2 SYT8 ESRP1 GAL3ST4 TYR HNRNPA1P33 WNT16 GSDMC SPTLC3 CDSN RPS6KB2 TP53AIP1 LAMB4 IGSF3 LINC01254 PHLDB3 MYCL FLG LTB4R2 DCT CPA4 CBLC LRP4-AS1
SP6 IRX3 KRT5 PLA2G4E-AS1 XKRX KLK8 IRX5 STK24 KPLCE CALML5 GSDMA EGFR SULT2B1 CXADR ACVR1B CARD18 LORICRIN KRT23 CCL27 PROM2 ZNF385A IDE PLA2G3 KPRP TRPM1
CLTB SERPINB12 PLA2G2F IL18 PGAP2 TOP6BL SDR16C5 RCC2 NCCRP1 ELL3 POU3F1 IQANK1 ASPRV1 IL36B ZNF273 PNPLA1 MAP3K1 LRIT2 RALBP1 STARD5 SLURP1 INKA1 LINC01550 TMEM134 TMEM154
PTPN13 RAB25 LTB4R C3orf52 LINC02560 CDX4 KLF8 OVCH2 IL37 GGT6 CYP27C1 SLC35F2 SGPL1 ABHD12B LINC02570 UGT3A2 EEF2K INAVA C6orf132 FBXO28 SACK1F APCDD1 TRIM35 IL17RE SACK1H
SCEL RAB40C ZNF57 FLG2 KREMEN2 SERPINB8 HES2 SMAD5-AS1 SLC12A9-AS1 OVOL1-AS1 KLF3 CHMP4C TCHP SEMA3F CELSR1 LY6D TACSTD2 NDFIP2 LCE2B CDCA4 BAIAP2 SLC61A1 OR5P3 NR1D1 ZBTB7B
